NR1I3 (nuclear receptor subfamily 1 group I member 3)
Homo sapiens, ChEA3 tissue library, fibroblast

Content: genes co-expressed with the factor in samples of this tissue

Co-expressed genes (300):
GGT6, ZDHHC8BP, LYL1, CFAP97D1, DNAAF1, NLRP12, SFTPB, SAR1A, PRSS40A, RP11-583F2.1, CSNK1A1, MDS2, WNT9B, RSPH10B, RSPH10B2, SEC14L4, CEACAM22P, PTPN7, DPYSL2, ZNF385C, CYP2B7P, ARL11, CIROZ, TBL1XR1, DMBT1L1,
RP11-307A17.2, BICC1, AC156455.2, TCF23, NOS2P3, C2orf81, FNIP1, TMEM105, DGKB, HYAL4, CLEC7A, RP11-288E14.2, RP11-362F19.2, MEFV, YWHAQP5, PDE6A, FKBP1C, PPP1CB, RAP2B, AGXT, RASSF6, PRRG4, CFAP107, PCDHGA8, CHP1,
VWA5B1, MZB1, CABP4, CTB-134H23.3, RP11-111F16.2, FUT6, RP5-1000K24.2, ANKRD45, CR1, SLC47A2, APOC1P1, PINLYP, IYD, TASL, WBP2NL, KCNC2, MARCKS, PRR19, EEF1GP1, PSPN, TRA2A, DOC2A, CTTN, CAPZA1, TNFSF14,
IKZF3, ATP6V0D2, RP11-551L14.4, SIDT1, LSM12, CD300LG, CELA2A, RP11-407P2.1, CAGE1, CLEC4C, TRPV3, RP11-74M13.4, RP11-9D8.1, CTD-2547L16.3, SLC30A2, RP11-402K9.1, TRIM58, LILRB5, NYAP2, RP11-778D9.4, RUNX1T1, C6orf62, TERB1, CFAP221, OTUD6A,
MKRN9P, RERG, HRH4, LILRB1, IL23R, EEF1A1P2, LILRA6, MYO1F, FTLP2, SLIRP-OT1, NBPF17P, ZNF345, IARS2P1, ABCA13, CRTAM, ESR2, ATP1A4, TNFRSF9, MIER1, AL365202.1, RP11-809N15.3, SLC22A11, PTEN, CYP1A2, EIF3EP2,
RP11-85G20.2, TLK1, TCERG1L, HAMP, ABHD1, STMND1, KRT42P, TOR1AIP2, PSME2P2, SLC26A8, CCL22, ARHGDIG, ATP1B4, PLA2G2D, RPSAP53, PRORY, RPS3AP47, LY9, VAV1, TOB1, PRXL2C, SLC14A2, TRPM6, TMEM239, ADGRG2,
SEC22B, NOS1, FFAR4, TBC1D27P, Z97634.3, HSH2D, MRLN, IAH1, SH2D6, CARD14, CAPS, CYP4F8, GP2, RP11-231P20.2, C4BPB, SERPINA10, TMIGD2, FCRL2, TAS2R4, WDR93, RP1L1, FAM153B, ACER1, ANKLE1, SGSM1,
SRSF6, SLC47A1, AC110926.4, RP11-339B9.1, DMC1, PAEP, RP11-466F5.6, CNP, XXBAC-BCX105G6.12, AC016712.1, SPATA6L, GRM7, PRR23C, ANKRD36B, EIF2S3, ARHGAP15, OR4A14P, NBPF14, LRTOMT, PIP4K2A, LILRA2, EEF1A1P25, BNIP3P37, RP11-624J6.2, SPCS2P4,
CTCFL, RPS16P9, KLC3, PTCHD1, MTCO1P25, TTYH1, CACUL1, RNF223, CLEC4M, FAM227A, N4BP2L2, PIGR, C2orf80, KIR3DX1, GP6, CDH17, SMPD3, RP11-64K7.1, MYCBPAP, FRMPD3, AP002962.1, SOX7, PLEKHD1, FOS, EEF1A1P36,
POTEC, PSG10P, RWDD2B, AC008565.1, STRC, TRAPPC2, RBMS3, AC007325.1, AEBP2, AK9, HSP90AA6P, NUDT19, RP11-515E23.1, BRDT, RPL36AP15, ZNF169, AC079834.1, VSTM1, PDXDC2P, FAM204A, AC006386.1, AC012005.1, STRN3, DLEC1, SULT2A1,
POTEH, RP11-468E2.4, PHYHD1, PBOV1, TMPRSS11BNL, FTLP5, TBC1D24, FAM9B, ARID5B, CSTL1, CD84, RP11-234B24.6, SNRNP35, CCNB3P1, DNAJC3, AC067945.3, EYS, C6orf163, RPL3P8, OPRD1, BOLL, ATRX, TAPBP, RP11-586D19.1, NEIL1,
SACK1F, FER1L5, FAM186A, NCMAP, ZNF785, MAST1, ADH4, SLC15A2, PLIN5, LINC03042, METTL6, MYO15A, TSPYL1, LDHAL6CP, VENTXP4, SLC52A3, CA6, CTD-2501B8.1, PCDHA9, COL28A1, ERN2, SDR42E1, KLK10, SLFN12L, LRMDA
